Set: COVID19-Orf9b protein host PPI from Krogan
Species: Homo sapiens
Database: Enrichr library COVID-19 Related Gene Sets 2021
Set type: gene sets from coronavirus studies: infection signatures, host interactors and screen hits
Resource: https://maayanlab.cloud/covid19/

Genes (11):
BAG5, CHMP2A, CSDE1, DCTPP1, DPH5, MARK1, MARK2, MARK3, NHERF1, PTBP2, TOMM70
